Disease: Familial Mediterranean Fever, Autosomal Dominant
Species: Rattus norvegicus
Database: Rat Genome Database disease ontology annotations
Identifier: DOID:9007619
Synonyms: Familial Mediterranean fever, AD; FMF, AUTOSOMAL DOMINANT
Parent terms: is a familial Mediterranean fever
Evidence codes: ISO sequence orthology

Genes annotated directly (1):
- Mefv (MEFV innate immunity regulator, pyrin): ISO from OMIM; ISO from ClinVar PMID:10090880
